Organism: Candida albicans SC5314
Source: Gene Ontology annotations
Aspect: cellular component
Evidence codes: IBA biological aspect of ancestor; ISS sequence or structural similarity

Genes annotated directly (3):
- DPB4: part of, IBA
- POL2: part of, IBA
- DPB2: part of, ISS PMID:10953084; IBA

GO term: epsilon DNA polymerase complex
A heterotetrameric DNA polymerase complex that catalyzes processive DNA synthesis in the absence of PCNA, but is further stimulated in the presence of PCNA. The complex contains a large catalytic subunit and three small subunits, and is best characterized in Saccharomyces, in which the subunits are named Pol2p, Dpb2p, Dpb3p, and Dpb4p. Some evidence suggests that DNA polymerase epsilon is the leading strand polymerase; it is also involved in nucleotide-excision repair and mismatch repair.
Identifier: GO:0008622
Synonyms: DNA polymerase epsilon complex
Parent terms: is a DNA polymerase complex; is a nuclear protein-containing complex; part of nuclear chromosome
